Tetrahydrobiopterin-unresponsive phenylketonuria
Homo sapiens, Orphanet rare diseases and associated genes

Identifier: ORPHA:708895
Parent terms: is a Phenylketonuria

Associated genes (1):
- PAH (phenylalanine hydroxylase): disease-causing germline mutation(s), PMID:29025426
